# negative regulation of dense core granule exocytosis

Organism: Mus musculus
Source: Gene Ontology annotations
Aspect: biological process
Evidence codes: IEA electronic annotation; ISO sequence orthology

Any process that stops, prevents or reduces the frequency, rate or extent of dense core granule exocytosis.

Genes annotated directly (2):
- Syt4 (synaptotagmin IV): involved in, ISO; IEA
- Trim9 (tripartite motif-containing 9): involved in, ISO

Identifier: GO:1905414
Synonyms: down regulation of dense core granule exocytosis; down regulation of dense core vesicle exocytosis; down-regulation of dense core granule exocytosis; down-regulation of dense core vesicle exocytosis; downregulation of dense core granule exocytosis; downregulation of dense core vesicle exocytosis
Parent terms: is a negative regulation of calcium ion-dependent exocytosis; is a regulation of dense core granule exocytosis
Regulates: negatively regulates dense core granule exocytosis
